TG(20:4(5Z,8Z,11Z,14Z)/18:1(9Z)/22:6(4Z,7Z,10Z,13Z,16Z,19Z))[iso6]
Homo sapiens, Harmonizome dataset HMDB Metabolites of Enzymes

Link: http://www.hmdb.ca/metabolites/HMDB10526
Set type: metabolite
Association: protein-metabolite associations by manual literature curation
Measurement: association by literature curation

Genes (26):
LIPG CEL P4HB CES1 PNPLA2 PNPLA4 PLIN4 LIPE MOGAT2 LIPC MOGAT1 MOGAT3 LPL PNLIPRP1 GPAT3 PNLIP PNLIPRP3 PNPLA3 LIPF APOC2 MTTP PLB1 DGAT2 PNLIPRP2 DGAT1
MGLL
